Gene list: JARID2
Species: Homo sapiens
Database: Harmonizome dataset Pathway Commons Protein-Protein Interactions
Description: jumonji, AT rich interactive domain 2. This gene encodes a Jumonji- and AT-rich interaction domain (ARID)-domain-containing protein. The encoded protein is a DNA-binding protein that functions as a transcriptional repressor. This protein interacts with the Polycomb repressive complex 2 (PRC2) which plays an essential role in regulating gene expression during embryonic development. This protein facilitates the recruitment of the PRC2 complex to target genes. Alternate splicing results in multiple transcript variants. Mutations in this gene are associated with chronic myeloid malignancies. [provided by RefSeq, May 2012] (NCBI Entrez Gene Database, 3720)
Link: http://www.ncbi.nlm.nih.gov/gene/3720
Set type: interacting protein
Association: protein-protein associations from low-throughput or high-throughput protein-protein interaction data
Measurement: association by data aggregation

Genes (151):
ADRA1B AEBP2 AGA AHSG ALB AMPD3 AP1M1 AP4E1 APOA1 APOA2 APOA4 APOC1 APOC2 APOC3 APOE ATM BBC3 CABLES1 CACNA1I CAMTA1 CDC45 CDCP1 CEP44 CFB CFD
CFH CHKB CLCA2 CNOT1 CRB1 CROT CST3 CUL4B DCC DCD DDB1 DERL1 DGKG DICER1 DMD EED EHMT1 EHMT2 ELAVL1 EXOC6 EZH1 EZH2 F2 F7 FGA
FN1 GABBR1 GARIN5B GATA4 GCN1 GFAP GJC2 GRAP2 GSN H3-3A H3C15 H3C2 HBA2 HDAC2 HP HPX IGDCC4 IGHG1 IGKC ITGA2 ITGB5 ITIH1 KCNMA1 KIAA0232 KLK3
KRT1 KRT10 KRT13 KRT14 KRT16 KRT5 KRT6A KRT6B KRT9 LAT LDB3 MAX MIA2 MTF2 MYC MYL4 MYLK3 NCOA3 NKX2-5 NLRC4 NPHS1 OBSL1 OR2T6 OR3A2 OR8D2
PALB2 PCDH1 PCED1B PDE4B PDZRN4 PEG3 PF4V1 PHC3 PHF1 PLA2G4F PLAG1 PPBP PRSS1 PRSS3 QTRT2 RANBP2 RANBP3 RBBP4 RBBP7 RESF1 RLF RYR2 SACS SCAF1 SCN5A
SERPING1 SETDB1 SETX SGO2 SH3BP5 SLA2 SLC1A5 SLC25A13 SLC9A8 SORBS3 SPAST SPATA31A7 ST13 SUZ12 TAF1 THRAP3 TIAM1 TLN2 TRAPPC11 TRMT13 TSC22D1 TTN TTPAL TTR ZNF232
ZNF292
